Organism: Aspergillus nidulans FGSC A4
Source: Gene Ontology annotations
Aspect: cellular component
Evidence codes: IBA biological aspect of ancestor; IEA electronic annotation; ISS sequence or structural similarity

Genes annotated directly (3):
- ANIA_08488 (palmitoyltransferase YKT6): located in, IEA
- ANIA_09086 (TRAPP complex core subunit BET3): is active in, IBA
- svf1: located in, IEA; ISS

GO term: cis-Golgi network membrane
The lipid bilayer surrounding any of the compartments that make up the cis-Golgi network.
Identifier: GO:0033106
Synonyms: cis Golgi network membrane
Parent terms: is a bounding membrane of organelle; part of cis-Golgi network
